Compound: Harman
Species: Homo sapiens
Database: DSigDB
Evidence: ChEMBL activity

Targets (5):
- HSD17B10 (hydroxysteroid 17-beta dehydrogenase 10): Potency 15848.9 nM; Potency 25118.9 nM
- CYP2D6 (cytochrome P450 family 2 subfamily D member 6 (gene/pseudogene)): AC50 10000.0 nM; Potency 10000.0 nM
- CYP1A2 (cytochrome P450 family 1 subfamily A member 2): AC50 630.96 nM; AC50 1258.93 nM
- ATAD5 (ATPase family AAA domain containing 5): Potency 9196.2 nM
- CYP3A4 (cytochrome P450 family 3 subfamily A member 4): AC50 3981.07 nM; Potency 3981.1 nM
